Organism: Rattus norvegicus
Source: Rat Genome Database Pathway Ontology annotations
Evidence codes: ISO sequence orthology

Genes annotated directly: ISO from SMPDB (11):
- Atp4a (ATPase H+/K+ transporting subunit alpha)
- Atp4b (ATPase H+/K+ transporting subunit beta)
- Ca1 (carbonic anhydrase 1)
- Cckbr (cholecystokinin B receptor)
- Chrm3 (cholinergic receptor, muscarinic 3)
- Clic2 (CLIC family member 2)
- Gast (gastrin)
- Hrh2 (histamine receptor H 2)
- Slc26a3 (solute carrier family 26 member 3)
- Sst (somatostatin)
- Sstr4 (somatostatin receptor 4)

Pathway: roxatidine acetate pharmacodynamics pathway
The pathway of roxatidine-target interaction and of the biochemical or physiological responses to drug. The drug is a specific antagonist H2 receptor and it is used for the treatment of various acid disorders. Genetic variations can cause differences in the response of the organism to the drug.
Identifier: PW:0001836
Parent terms: is a roxatidine acetate drug pathway
